Organism: Homo sapiens
Source: miEAA, TransmiR Transcription factors precursor

microRNAs (3):
hsa-mir-10396a hsa-mir-3648-2 hsa-mir-223

microRNA set: NOTCH3
